# PMC3088996__F3

Organism: Homo sapiens
Source: Harmonizome dataset PFOCR Pathway Figure Associations 2023
Set type: pathway

Regulatory role of ATM in cellular responses to DNA DSB repair (Pathway Figure Optical Character Recognition, )

Genes (11):
- ATM (ATM serine/threonine kinase)
- BID (BH3 interacting domain death agonist)
- BRCA1 (BRCA1 DNA repair associated)
- CDC25A (cell division cycle 25A)
- CDC25C (cell division cycle 25C)
- CDK2 (cyclin dependent kinase 2)
- FANCD2 (FA complementation group D2)
- MDC1 (mediator of DNA damage checkpoint 1)
- MDM2 (MDM2 proto-oncogene)
- MRE11 (MRE11 double strand break repair nuclease)
- RAD50 (RAD50 double strand break repair protein)

Study: PMC3088996
Link: https://pfocr.wikipathways.org/figures/PMC3088996__F3.html
